lactose catabolic process (GO:0005990)
Homo sapiens, miEAA, GO Annotations indirect mature

microRNAs (1):
hsa-miR-671-5p
